GO term: threonine-tRNA ligase activity
Species: Candida albicans SC5314
Database: Gene Ontology annotations
Description: Catalysis of the reaction: ATP + L-threonine + tRNA(Thr) = AMP + diphosphate + L-threonyl-tRNA(Thr).
Identifier: GO:0004829
Synonyms: threonyl-tRNA synthetase activity
Parent terms: is a aminoacyl-tRNA ligase activity
Aspect: molecular function
Evidence codes: IBA biological aspect of ancestor; IDA direct assay; NAS non-traceable author statement

Genes annotated directly (2):
- MST1 (threonine--tRNA ligase): enables, IDA PMID:21321019; IBA
- THS1 (threonine--tRNA ligase): enables, NAS PMID:11737641; IBA
